Organism: Homo sapiens
Source: TransmiR v3, ChIP-seq

Level 1: binding at a predicted promoter (63):
- hsa-mir-4430
- hsa-mir-25
- hsa-mir-1229
- hsa-mir-3908
- hsa-mir-4420
- hsa-mir-12124
- hsa-mir-5787
- hsa-mir-7846
- hsa-mir-4672
- hsa-mir-3140
- hsa-mir-4289
- hsa-mir-638
- hsa-mir-4655
- hsa-mir-4425
- hsa-mir-6770-1
- hsa-mir-4632
- hsa-mir-10392
- hsa-mir-613
- hsa-mir-6800
- hsa-mir-6515
- hsa-mir-9898
- hsa-mir-6516
- hsa-mir-4260
- hsa-mir-7159
- hsa-mir-3186
- hsa-mir-1976
- hsa-mir-12136
- hsa-mir-3605
- hsa-mir-7850
- hsa-mir-320e
- hsa-mir-27a
- hsa-mir-6793
- hsa-mir-6722
- hsa-mir-2861
- hsa-mir-4457
- hsa-mir-548h-2
- hsa-mir-5584
- hsa-mir-6837
- hsa-mir-661
- hsa-mir-5088
- hsa-mir-8078
- hsa-mir-3137
- hsa-mir-3159
- hsa-mir-93
- hsa-mir-1200
- hsa-mir-146a
- hsa-mir-3202-2
- hsa-mir-6511a-1
- hsa-mir-24-2
- hsa-mir-1184-1
- hsa-mir-3180-1
- hsa-mir-106b
- hsa-mir-3960
- hsa-mir-5696
- hsa-mir-6857
- hsa-mir-3142
- hsa-mir-23a
- hsa-mir-711
- hsa-mir-642b
- hsa-mir-5093
- hsa-mir-4748
- hsa-mir-4489
- hsa-mir-4669

Level 2: binding at a promoter supported by high-throughput data (33):
- hsa-mir-1290
- hsa-mir-1292
- hsa-mir-1914
- hsa-mir-210
- hsa-mir-223
- hsa-mir-301a
- hsa-mir-3611
- hsa-mir-3922
- hsa-mir-454
- hsa-mir-4646
- hsa-mir-4651
- hsa-mir-4695
- hsa-mir-4749
- hsa-mir-4750
- hsa-mir-4755
- hsa-mir-555
- hsa-mir-6125
- hsa-mir-628
- hsa-mir-647
- hsa-mir-648
- hsa-mir-6751
- hsa-mir-6755
- hsa-mir-6766
- hsa-mir-6769a
- hsa-mir-6771
- hsa-mir-6791
- hsa-mir-6802
- hsa-mir-6803
- hsa-mir-6804
- hsa-mir-7106
- hsa-mir-7111
- hsa-mir-766
- hsa-mir-7848

Transcription factor: NETO2 (neuropilin and tolloid like 2)
